# ACUUAGC

Organism: Homo sapiens
Source: miEAA, miRBase Seed family mature

microRNAs (1):
hsa-miR-374c-3p
